Ether
Homo sapiens, Harmonizome dataset CTD Gene-Chemical Interactions

An organooxygen compound with formula ROR, where R is not hydrogen. (Chemical Entities of Biological Interest Ontology, CHEBI_25698)

Link: http://ctdbase.org/detail.go?type=chem&acc=D004986
Set type: chemical
Association: gene-chemical associations by manual literature curation
Measurement: association by literature curation

Genes (7):
GABBR1, GABRA2, GABRB1, GLRA1, MAPK1, MAPK3, POMC
